# negative regulation of cytokine activity

Organism: Mus musculus
Source: Gene Ontology annotations
Aspect: biological process
Evidence codes: ISO sequence orthology

Any process that decreases the rate, frequency or extent of the activity of a molecule that controls the survival, growth, differentiation and effector function of tissues and cells.

Genes annotated directly (1):
- Il10 (interleukin 10): involved in, ISO

Identifier: GO:0060302
Parent terms: is a negative regulation of signal transduction; is a negative regulation of molecular function; is a regulation of cytokine activity
